Organism: Homo sapiens
Source: ChEA3 tissue library, endocrine glands
Content: genes co-expressed with the factor in samples of this tissue

Co-expressed genes (300):
RP11-546B8.6, MARK2P13, SPATA31D2P, OR1G1, PPP1R26P2, ENO1P2, ESRRAP1, SLC22A12, PDX1, PADI6, CTC-499B15.1, RP11-504E21.1, AZGP1P2, TAS2R62P, RP11-366M4.8, OR52B3P, FAM166AP3, CTD-2126E3.5, RP11-366M4.18, MROH3P, OR6B1, RP11-126O22.6, RP11-679I18.4, PPP1R26P5, CFHR5,
PUDPP1, RP11-378I6.2, ZSWIM5P2, SPPL2C, KRTAP5-8, RP11-147B8.4, VN1R76P, TMCO5A, RP11-85L21.5, GAGE10, RP11-561N12.5, ASNSP6, ZSWIM5P1, TP53TG3E, TSPY2, TSPY3, PTBP1P, CTBP2P7, RP11-347H15.2, REXO1L4P, CTC-360J11.7, OR51F3P, IFNA4, OR8K5, SPMAP1,
OR8D4, NPAS4, SRIP1, CLUHP5, OR10K1, RP11-368M16.10, OR7E15P, AC084121.17, TMEM89, PLA2G2F, AADACL3, AC005014.5, AC136616.1, ZEB2P1, TSPY8, SMARCE1P5, RP11-379K17.5, CTD-2267G17.2, AC006466.5, FRG2LP, AC092421.1, PYHIN5P, OR13C9, ITM2BP1, LPCAT2BP,
RP11-597A11.4, OR4K14, RPSAP62, GUSBP10, RP11-681L4.2, OR7E115P, GAS2L2, RP5-1059H15.1, CRISP1, TSPY10, RPL31P52, IMPDH1P6, LL0XNC01-116E7.5, C3P1, ATOH1, RP11-20B24.3, CH17-13I23.2, HM190170.1, CIMIP7, RP11-25C15.1, RFKP2, TRMT112P7, RP11-348A7.1, DUX4L34, TSEN15P1,
SLAMF9, AK4P2, RIMKLBP1, RP11-1084J3.1, SLC38A8, SNRPFP2, KRT8P7, KRT8P47, RP11-108N13.1, DUX4L46, FAM166AP2, RP11-635O16.1, TUBB4BP5, FAM90A21P, RP11-391J13.1, IFNA16, XXBAC-B476C20.10, RP11-434C1.5, RP11-108B14.4, RP11-160C18.4, TBC1D3P6, CYP4F34P, CEND1P1, RP11-126O22.7, RP11-306K13.1,
LMX1A, KIF2B, AC023274.6, C1GALT1P3, RP11-323I15.2, MTND5P3, ABCD1P3, RP11-351I21.6, RP11-384B12.3, RBM22P5, TRPC3, CTD-2022H16.1, RP11-213G2.5, OR3A2, FUNDC2P4, PPP2R2DP1, HTR1B, C4orf50, RP11-548K12.4, SSX7, TBX10, CCT4P1, CTD-3088G3.4, SLC25A5P6, IL22RA2,
UNC93A, DUSP29, RP11-83A24.1, RPS5P2, RP11-378J18.6, OR5AW1P, PRB1, RP11-19G24.2, AZGP1P1, TRIM49D2, RP11-451O13.1, RP11-184C23.4, CYP4F2, RP11-358N4.3, KCNH4, RP11-44F14.4, OR10G5P, DNM1P48, OR2T11, AC027124.2, USP17L7, RP11-67H24.1, CH507-154B10.3, OR4C15, TRIM49D1,
MRPS21P8, PCMTD1P7, RP11-96K14.1, RP11-3J11.1, AHCYP4, GS1-304P7.2, POM121L10P, RP11-613H2.3, RP11-536C10.11, PRAMEF5, COL6A4P2, OR5P1P, SPATC1, OR7E111P, CTB-50L17.2, RP11-807H22.6, RP11-163O19.3, RP11-1325J9.1, H1-8, SNX33P1, AC112198.1, AFG3L2P1, SDCBPP2, CCIN, HMGB3P5,
RP11-690C23.4, CTD-2110K23.1, CTD-2517O10.5, PGC, RP11-694I15.7, HMGA1P7, DUX4, AF131216.1, AC087499.5, RP11-74E24.2, OR7E140P, CTD-2224J9.7, RP11-331F4.1, SNAI3, OR5B2, TP53TG3C, ZSWIM5P3, RP11-9M16.3, RP11-744H18.1, GUCY2GP, ETV3L, PTMAP1, PPP6R2P1, CYP2G2P, RP11-9E13.4,
CTD-2119L1.1, SPDYE20P, GARIN1A, DUSP8P2, PFKFB1, RP11-548K12.3, RP11-71B7.1, CIMAP2, GRID2IP, SERBP1P3, LGALS16, CCDC63, LDHAL6DP, PPP1R10P1, CHRM1, DUX4L37, FAM194C, MYF5, ARMH1, MAFIP, KCTD9P2, NLRP6, ISX, SCOCP1, NPB,
OLFM3, RP11-506H20.2, SSX6P, IGFL1P1, MGAT4D, CTD-2272G21.2, USP17L8, RP11-287J9.1, OR7E4P, RP11-176H8.3, TERT, RP1-209B5.2, CTA-292E10.7, PIGZ, RPL21P24, C16orf90, RP11-561O4.1, RPL21P1, RP11-576C12.1, MICD, CEACAMP1, OR10H4, LCE1E, USP17L20, RLBP1,
RPL34P6, DLK2, GAPDHP55, TUBG1P, HOXA2, NCAN, NOX3, PDIA2, SNRPCP14, UNC93B7, FAM197Y2, OR7E126P, SSX4, SSX4B, GJC3, DRD5P1, CLEC18B, FEN1P1, FXYD4, GOLGA6C, RP11-173M1.5, PRR23D2, RP11-3K24.1, TP53TG3F, AC006987.6

Transcription factor: VAX1 (ventral anterior homeobox 1)
